Curated Gene Ontology annotations of one organism
Evidence codes: ISS sequence or structural similarity

steroid metabolic process (biological process, GO:0008202)
- CYP21 (Steroid 21-hydroxylase): involved in, ISS

17-hydroxyprogesterone 21-hydroxylase activity (molecular function, GO:0103069)
- CYP21: enables, ISS

progesterone 21-hydroxylase activity (molecular function, GO:0106309)
- CYP21: enables, ISS

steroid hydroxylase activity (molecular function, GO:0008395)
- CYP21: enables, ISS

Organism: Lynx lynx
